Organism: Mus musculus
Source: Enrichr library MGI Mammalian Phenotype Level 4 2024
Set type: genes associated with a phenotype
Resource: http://www.informatics.jax.org/

Genes (73):
Actg1, Ambra1, Amt, Apaf1, Apbb2, Arhgap35, Arl13b, Atmin, Brca1, Cep97, Cnnm2, Cwc22, Cyp26a1, Dact1, Dlg5, Dnm1, Dync2i2, F2r, Fgfr1, Fkbp8, Foxp4, Gabpa, Gpr161, Grhl2, Grhl3,
Ift140, Itgb1, Itpk1, Kitl, Krt14, Lmx1a, Lrp6, Map3k4, Marcksl1, Mbd6, Mdfi, Med31, Mesp2, Myb, Nalcn, Ovol2, Pax3, Pccb, Pdgfra, Plxnb2, Prrx1, Ptk7, Rab23, Rapgef2, Rbbp4,
Rbm22, Rpl38, Sestd1, Shroom3, Snai2, Snx3, Sp8, Supt20, Suz12, Tbr1, Tctn1, Tmem132a, TP53BP2, Tulp3, Ubr2, Ufsp2, Vangl2, Wnt3a, Xpo1, Xpo5, Zc3h11a, Zc3h4, Zic2

Set: Spina Bifida MP:0003054
